Organism: Drosophila melanogaster
Source: miRecords validated targets

Validated targets (3):
- grim (grim): PMID 15989958
- skl (sickle): PMID 15989958
- rpr (reaper): PMID 15989958

microRNA: dme-miR-13b
